Organism: Homo sapiens
Source: MSigDB 2026.2.Hs, GO biological process

Members (22):
ADA, AMPD3, CDA, DNPH1, DPYD, DPYS, GDA, HDDC2, HPRT1, NT5C, NT5C1A, NT5C1B, NT5C2, NT5C3A, NT5E, NT5M, PNP, TYMP, UPB1, UPP1, UPP2, XDH

Gene set: GOBP_NUCLEOSIDE_MONOPHOSPHATE_CATABOLIC_PROCESS
nucleoside monophosphate catabolic process
Exact source: GO:0009125
